GO term: 1-phosphatidylinositol-3-kinase activity
Species: Caenorhabditis elegans
Database: Gene Ontology annotations
Description: Catalysis of the reaction: a 1-phosphatidyl-1D-myo-inositol + ATP = a 1-phosphatidyl-1D-myo-inositol 3-phosphate + ADP + H+.
Identifier: GO:0016303
Synonyms: 1-phosphatidylinositol 3-kinase activity; PI3-kinase activity; PI3K; PtdIns-3-kinase activity
Parent terms: is a phosphatidylinositol kinase activity
Aspect: molecular function
Evidence codes: IBA biological aspect of ancestor; IDA direct assay; IEA electronic annotation; ISS sequence or structural similarity; NAS non-traceable author statement

Genes annotated directly (4):
- age-1 (Phosphatidylinositol 3-kinase age-1): enables, NAS PMID:8700226; IEA; IBA; ISS PMID:8700226
- atl-1 (Serine/threonine-protein kinase ATR;non-specific serine/threonine protein kinase): enables, ISS PMID:11016841
- piki-1 (Phosphatidylinositol 3-kinase piki-1): enables, IEA; IBA; ISS PMID:19816564
- vps-34 (Phosphatidylinositol 3-kinase catalytic subunit type 3): enables, IDA PMID:11927551; IDA PMID:26783301; IEA; IBA
